aspartate kinase activity
Candida tropicalis MYA-3404, Gene Ontology annotations

Catalysis of the reaction: L-aspartate + ATP = 4-phospho-L-aspartate + ADP + H+.

Identifier: GO:0004072
Parent terms: is a phosphotransferase activity, carboxyl group as acceptor; is a amino acid kinase activity
Aspect: molecular function
Evidence codes: IEA electronic annotation

Genes annotated directly (1):
- HOM3 (aspartate kinase): enables, IEA
